Organism: Homo sapiens
Source: miEAA, miRBase Seed family mature

microRNAs (1):
hsa-miR-7706

microRNA set: GAAGCGC
